osteocyte
Danio rerio, ZFIN single-gene phenotypes, by affected structure or process

A mature osteoblast that has become embedded in the bone matrix. They occupy a small cavity, called lacuna, in the matrix and are connected to adjacent osteocytes via protoplasmic projections called canaliculi.

Identifier: ZFA:0009083
Synonyms: osteocytes
Parent terms: is a anatomical entity; is a cell; part of lacunocanalicular system
Aspect: zebrafish anatomy

Genes whose perturbation gives this phenotype (2):
- col1a1a (collagen, type I, alpha 1a): (ratio bone tissue) col1a1a<dc124/+> (AB) ZDB-PUB-180418-64
- wrn (WRN RecQ like helicase): (decreased distribution) wrn<sa34829/sa34829> ZDB-PUB-220920-33
